# spliceosomal tri-snRNP complex

Organism: Homo sapiens
Source: Gene Ontology annotations
Aspect: cellular component
Evidence codes: IBA biological aspect of ancestor

A spliceosomal snRNP complex that is formed by the association of the U4/U6 (or U4atac/U6atac) snRNP with the U5 snRNP.

Genes annotated directly: part of, IBA (7):
- LSM4 (LSM4 homolog, U6 small nuclear RNA and mRNA degradation associated)
- LSM7 (LSM7 homolog, U6 small nuclear RNA and mRNA degradation associated)
- PRPF31 (pre-mRNA processing factor 31)
- SNRPD1 (small nuclear ribonucleoprotein D1 polypeptide)
- SNRPD3 (small nuclear ribonucleoprotein D3 polypeptide)
- SNRPG (small nuclear ribonucleoprotein polypeptide G)
- SNRPGP15 (small nuclear ribonucleoprotein polypeptide G pseudogene 15)

Further genes annotated to more specific terms (61):
- ATP1A1-AS1 (ATP1A1 antisense RNA 1)
- C1RL-AS1 (C1RL antisense RNA 1)
- CENATAC (centrosomal AT-AC splicing factor)
- CYP1B1-AS1 (CYP1B1 antisense RNA 1)
- DDX23 (DEAD-box helicase 23)
- EFTUD2 (elongation factor Tu GTP binding domain containing 2)
- ENO1-AS1 (ENO1 antisense RNA 1)
- Homo sapiens (human) HSALNT0001802
- Homo sapiens (human) HSALNT0001803
- Homo sapiens (human) HSALNT0098818
- Homo sapiens (human) HSALNT0143440
- Homo sapiens (human) HSALNT0290304
- Homo sapiens (human) HSALNT0290307
- Homo sapiens (human) HSALNT0290308
- Homo sapiens (human) HSALNT0290309
- Homo sapiens (human) HSALNT0290310
- Homo sapiens (human) ncRNA
- Homo sapiens (human) non-coding RNA
- Homo sapiens (human) non-protein coding lnc-HM13-3:1
- Homo sapiens (human) novel transcript
- LINC00265 (long independently transcribed non-coding RNA 265)
- LINC02580 (long independently transcribed non-coding RNA 2580)
- LOC100132062 (uncharacterized LOC100132062)
- LOC105370088 (uncharacterized LOC105370088)
- LOC105370614 (uncharacterized LOC105370614)
- LOC105377596 (uncharacterized LOC105377596)
- LOC105378690 (uncharacterized LOC105378690)
- LOC107986337 (uncharacterized LOC107986337)
- LOC107986528 (uncharacterized LOC107986528)
- LOC124902190 (uncharacterized LOC124902190)
- LOC124903091 (U6 spliceosomal RNA)
- LOC124903931 (uncharacterized LOC124903931)
- LOC124904972 (uncharacterized LOC124904972)
- LOC124906134 (uncharacterized LOC124906134)
- LSM2 (LSM2 homolog, U6 small nuclear RNA and mRNA degradation associated)
- LSM3 (LSM3 homolog, U6 small nuclear RNA and mRNA degradation associated)
- LSM5 (LSM5 homolog, U6 small nuclear RNA and mRNA degradation associated)
- LSM6 (LSM6 homolog, U6 small nuclear RNA and mRNA degradation associated)
- LSM8 (LSM8 homolog, U6 small nuclear RNA associated)
- PPIH (peptidylprolyl isomerase H)
- PRPF18 (pre-mRNA processing factor 18)
- PRPF3 (pre-mRNA processing factor 3)
- PRPF4 (pre-mRNA splicing tri-snRNP complex factor PRPF4)
- PRPF6 (pre-mRNA processing factor 6)
- PRPF8 (pre-mRNA processing factor 8)
- RBM42 (RNA binding motif protein 42)
- SART1 (spliceosome associated factor 1, recruiter of U4/U6.U5 tri-snRNP)
- SNRNP200 (small nuclear ribonucleoprotein U5 subunit 200)
- SNRNP27 (small nuclear ribonucleoprotein U4/U6.U5 subunit 27)
- SNRNP40 (small nuclear ribonucleoprotein U5 subunit 40)
- SNRPB (small nuclear ribonucleoprotein polypeptides B and B1)
- SNRPD2 (small nuclear ribonucleoprotein D2 polypeptide)
- SNRPE (small nuclear ribonucleoprotein polypeptide E)
- SNRPF (small nuclear ribonucleoprotein polypeptide F)
- SNRPN (small nuclear ribonucleoprotein polypeptide N)
- SNU13 (small nuclear ribonucleoprotein 13)
- TXNL4A (thioredoxin like 4A)
- TXNL4B (thioredoxin like 4B)
- USP2-AS1 (USP2 antisense RNA 1)
- USP39 (ubiquitin specific peptidase 39)
- ZMAT2 (zinc finger matrin-type 2)

Identifier: GO:0097526
Parent terms: is a spliceosomal snRNP complex
Child terms with annotated genes: U4/U6 x U5 tri-snRNP complex (66); U4atac/U6atac x U5 tri-snRNP complex (28)
